# Coffin-Siris syndrome

Organism: Rattus norvegicus
Source: Alliance of Genome Resources disease annotations
Evidence codes: IEA electronic annotation

An autosomal dominant intellectual developmental disorder that is characterized by mental retardation associated with coarse facial features, hypertrichosis, sparse scalp hair, and hypoplastic or absent fifth fingernails or toenails.

Associated genes (10):
- Smarcd1 (SWI/SNF related BAF chromatin remodeling complex subunit D1): implicated via orthology, IEA based on Bap60 (Dme)
- Sox11 (SRY-box transcription factor 11): implicated via orthology, IEA based on sox11a (Dre)
- Arid1b (AT-rich interaction domain 1B): implicated via orthology, IEA based on ARID1B (Hsa)
- Phf10 (PHD finger protein 10): implicated via orthology, IEA based on e(y)3 (Dme)
- Smarcc1 (SWI/SNF related BAF chromatin remodeling complex subunit C1): implicated via orthology, IEA based on mor (Dme)
- Arid1a (AT-rich interaction domain 1A): implicated via orthology, IEA based on Arid1a (Mmu)
- Bicra (BRD4 interacting chromatin remodeling complex associated protein): implicated via orthology, IEA based on Bicra (Dme)
- Smarcd3 (SWI/SNF related BAF chromatin remodeling complex subunit D3): implicated via orthology, IEA based on Bap60 (Dme)
- Smarcd2 (SWI/SNF related BAF chromatin remodeling complex subunit D2): implicated via orthology, IEA based on Bap60 (Dme)
- Smarcc2 (SWI/SNF related BAF chromatin remodeling complex subunit C2): implicated via orthology, IEA based on mor (Dme)

Further genes annotated to more specific terms (6):
Smarca4, Sox4, Smarce1, Arid2, Dpf2, Smarcb1

Identifier: DOID:1925
Synonyms: Coffin Siris/intellectual disability; CSS; dwarfism-onychodysplasia; fifth digit syndrome; short stature-onychodysplasia
Parent terms: is a autosomal dominant intellectual developmental disorder; is a syndrome; is a hypertrichosis; is a Facies; is a Congenital Hand Deformities; is a Micrognathism; is a Multiple Abnormalities
Child terms with annotated genes: Coffin-Siris syndrome 1 (2); Coffin-Siris syndrome 2 (2); Coffin-Siris syndrome 3 (1); Coffin-Siris syndrome 4 (1); Coffin-Siris syndrome 9 (1); Coffin-Siris syndrome 6 (1); Coffin-Siris syndrome 8 (1); Coffin-Siris syndrome 5 (1); Coffin-Siris syndrome 7 (1); Coffin-Siris syndrome 12 (1); Coffin-Siris syndrome 10 (1); Coffin-Siris syndrome 11 (1)
